Relations of Homo sapiens PPIL3 in curated interaction databases, through Pathway Commons

PPIL3 interacts with ACP1 (BioGRID) [PMID 26344197]; AHCYL1 (BioGRID) [PMID 22939629]; AR (BioGRID) [PMID 33640491]; ATG16L1 (BioGRID) [PMID 30196744]; BAG1 (BioGRID) [PMID 26344197]; BAG3 (BioGRID) [PMID 23824909]; BAG6 (IntAct/BioGRID) [PMID 26496610]; CCS (BioGRID) [PMID 26344197]; CENATAC (IntAct/BioGRID) [PMID 32296183]; CIT (BioGRID) [PMID 31586073]; COX5B (BioGRID) [PMID 26344197]; CSNK2A1 (BioGRID) [PMID 35271311]; CYRIB (BioGRID) [PMID 26344197]; DDX39A (BioGRID) [PMID 32393512]; DMRTB1 (BioGRID) [PMID 34133714]; E2F4 (BioGRID) [PMID 35253629]; ECI1 (BioGRID) [PMID 35831314]; ECT2 (BioGRID) [PMID 31586073]; ELAVL1 (BioGRID) [PMID 19322201]; ESR1 (IntAct/BioGRID) [PMID 31527615]; ESR2 (BioGRID) [PMID 29509190]; FABP7 (BioGRID) [PMID 26344197]; GINS4 (BioGRID) [PMID 22939629]; GLOD4 (BioGRID) [PMID 26344197]; GOT1 (BioGRID) [PMID 26344197].
PPIL3 interacts with GPALPP1 (BioGRID) [PMID 33961781]; IGBP1 (BioGRID) [PMID 22939629]; IL17F (BioGRID) [PMID 33961781]; LMNA (IntAct/BioGRID) [PMID 29568061, 35271311]; MAPRE1 (BioGRID) [PMID 35271311]; MEN1 (BioGRID) [PMID 35850772]; MTAP (BioGRID) [PMID 26344197]; MYC (BioGRID) [PMID 30415952]; NUDCD2 (BioGRID) [PMID 22939629]; ODF2 (IntAct) [PMID 35709258]; PCBP1 (IntAct/BioGRID) [PMID 22365833]; PHC1 (BioGRID) [PMID 34133714]; PLCL2 (BioGRID) [PMID 33961781]; PRKACA (BioGRID) [PMID 33957083]; PRPF8 (BioGRID) [PMID 28515276]; PRSS12 (IntAct/BioGRID) [PMID 26496610]; PSMA1 (BioGRID) [PMID 22939629]; RAD23B (BioGRID) [PMID 22939629]; RCN1 (BioGRID) [PMID 22939629]; RNF31 (BioGRID) [PMID 30348973]; RPAP1 (BioGRID) [PMID 22939629]; RPS13 (BioGRID) [PMID 34133714]; SDHD (BioGRID) [PMID 33961781]; SEC24C (BioGRID) [PMID 22939629]; SEPHS1 (BioGRID) [PMID 22939629].
PPIL3 interacts with SERPINB5 (BioGRID) [PMID 26344197]; SGTB (IntAct/BioGRID) [PMID 26496610]; SHARPIN (BioGRID) [PMID 30348973]; SLU7 (IntAct/BioGRID/HPRD) [PMID 16189514, 22365833, 25416956, 33961781, 34133714]; SNCA (IntAct/BioGRID) [PMID 26496610]; SNX12 (BioGRID) [PMID 26344197]; SNX3 (BioGRID) [PMID 26344197, 33961781]; SOD1 (BioGRID) [PMID 26344197]; SP7 (IntAct/BioGRID) [PMID 35140242]; SUGT1 (BioGRID) [PMID 22939629]; SUMO1 (BioGRID) [PMID 22939629]; SYNCRIP (IntAct/BioGRID) [PMID 26496610]; TAB2 (BioGRID) [PMID 30348973]; TAB3 (BioGRID) [PMID 30348973]; TAGLN2 (BioGRID) [PMID 26344197]; TMOD3 (BioGRID) [PMID 22939629]; TNNC2 (BioGRID) [PMID 33961781]; UBE2O (BioGRID) [PMID 36273042]; VPS50 (IntAct/BioGRID) [PMID 26496610]; WDR82 (BioGRID) [PMID 26344197]; YTHDF1 (BioGRID) [PMID 34133714]; ZC3H18 (BioGRID) [PMID 29298432]; ZRANB1 (BioGRID) [PMID 35944360].
PPIL3 is in a complex with ACIN1 (CORUM) [PMID 12226669]; ALYREF (CORUM) [PMID 11991638, 12226669]; AQR (CORUM) [PMID 11991638, 12226669]; BCAS2 (CORUM) [PMID 12226669]; BUD13 (CORUM) [PMID 12226669]; BUD31 (CORUM) [PMID 12226669]; CACTIN (CORUM) [PMID 11991638, 12226669]; CD2BP2 (CORUM) [PMID 12226669]; CDC40 (CORUM) [PMID 11991638, 12226669]; CDC5L (CORUM) [PMID 11991638, 12226669]; CDK12 (CORUM) [PMID 12226669]; CFAP20 (CORUM) [PMID 12226669]; CIRBP (CORUM) [PMID 12226669]; CPSF6 (CORUM) [PMID 12226669]; CRNKL1 (CORUM) [PMID 11991638, 12226669]; CTNNBL1 (CORUM) [PMID 12226669]; CWC15 (CORUM) [PMID 11991638, 12226669]; CWC22 (CORUM) [PMID 11991638, 12226669]; CWC27 (CORUM) [PMID 11991638]; DDX17 (CORUM) [PMID 12226669]; DDX23 (CORUM) [PMID 11991638, 12226669]; DDX39B (CORUM) [PMID 12226669]; DDX3X (CORUM) [PMID 12226669]; DDX41 (CORUM) [PMID 11991638, 12226669]; DDX46 (CORUM) [PMID 12226669].
PPIL3 is in a complex with DDX5 (CORUM) [PMID 11991638, 12226669]; DHX15 (CORUM) [PMID 12226669]; DHX16 (CORUM) [PMID 12226669]; DHX35 (CORUM) [PMID 11991638]; DHX38 (CORUM) [PMID 11991638, 12226669]; DHX8 (CORUM) [PMID 11991638, 12226669]; DHX9 (CORUM) [PMID 12226669]; DNAJC8 (CORUM) [PMID 12226669]; EFTUD2 (CORUM) [PMID 11991638, 12226669]; EIF4A3 (CORUM) [PMID 11991638, 12226669]; ESS2 (CORUM) [PMID 11991638, 12226669]; FRG1 (CORUM) [PMID 11991638]; GPATCH1 (CORUM) [PMID 11991638]; HNRNPA1 (CORUM) [PMID 11991638]; HNRNPA2B1 (CORUM) [PMID 11991638]; HNRNPA3 (CORUM) [PMID 11991638]; HNRNPC (CORUM) [PMID 11991638]; HNRNPF (CORUM) [PMID 11991638]; HNRNPH1 (CORUM) [PMID 11991638]; HNRNPK (CORUM) [PMID 11991638]; HNRNPM (CORUM) [PMID 11991638]; HNRNPR (CORUM) [PMID 11991638]; HNRNPU (CORUM) [PMID 11991638]; HTATSF1 (CORUM) [PMID 12226669]; IGF2BP3 (CORUM) [PMID 12226669].
PPIL3 is in a complex with IK (CORUM) [PMID 12226669]; ISY1 (CORUM) [PMID 11991638, 12226669]; LSM2 (CORUM) [PMID 11991638, 12226669]; LSM3 (CORUM) [PMID 11991638, 12226669]; LSM4 (CORUM) [PMID 12226669]; LSM6 (CORUM) [PMID 12226669]; LSM7 (CORUM) [PMID 12226669]; LUC7L3 (CORUM) [PMID 12226669]; MAGOH (CORUM) [PMID 11991638, 12226669]; MFAP1 (CORUM) [PMID 12226669]; MOV10 (CORUM) [PMID 12226669]; MTREX (CORUM) [PMID 11991638, 12226669]; NCBP1 (CORUM) [PMID 12226669]; NCBP2 (CORUM) [PMID 12226669]; NUDT21 (CORUM) [PMID 12226669]; PABPC1 (CORUM) [PMID 11991638, 12226669]; PAXBP1 (CORUM) [PMID 12226669]; PLRG1 (CORUM) [PMID 11991638, 12226669]; PNN (CORUM) [PMID 11991638]; PPIE (CORUM) [PMID 11991638, 12226669]; PPIH (CORUM) [PMID 12226669]; PPIL1 (CORUM) [PMID 11991638, 12226669]; PPIL2 (CORUM) [PMID 12226669]; PPM1G (CORUM) [PMID 12226669]; PPWD1 (CORUM) [PMID 11991638, 12226669].
PPIL3 is in a complex with PRP4K (CORUM) [PMID 11991638, 12226669]; PRPF18 (CORUM) [PMID 12226669]; PRPF19 (CORUM) [PMID 11991638, 12226669]; PRPF3 (CORUM) [PMID 12226669]; PRPF31 (CORUM) [PMID 12226669]; PRPF4 (CORUM) [PMID 12226669]; PRPF40A (CORUM) [PMID 12226669]; PRPF6 (CORUM) [PMID 11991638, 12226669]; PRPF8 (CORUM) [PMID 11991638, 12226669]; PUF60 (CORUM) [PMID 12226669]; RALY (CORUM) [PMID 11991638]; RBM15 (CORUM) [PMID 12226669]; RBM17 (CORUM) [PMID 12226669]; RBM22 (CORUM) [PMID 11991638, 12226669]; RBM25 (CORUM) [PMID 12226669]; RBM39 (CORUM) [PMID 12226669]; RBM8A (CORUM) [PMID 11991638, 12226669]; RBMX (CORUM) [PMID 11991638]; RNPS1 (CORUM) [PMID 12226669]; SART1 (CORUM) [PMID 11991638, 12226669]; SF1 (CORUM) [PMID 12226669]; SF3A1 (CORUM) [PMID 11991638, 12226669]; SF3A2 (CORUM) [PMID 11991638, 12226669]; SF3A3 (CORUM) [PMID 11991638, 12226669]; SF3B1 (CORUM) [PMID 11991638, 12226669].
PPIL3 is in a complex with SF3B2 (CORUM) [PMID 11991638, 12226669]; SF3B3 (CORUM) [PMID 11991638, 12226669]; SF3B4 (CORUM) [PMID 12226669]; SF3B6 (CORUM) [PMID 12226669]; SLU7 (CORUM) [PMID 11991638, 12226669]; SMNDC1 (CORUM) [PMID 12226669]; SMU1 (CORUM) [PMID 12226669]; SNRNP200 (CORUM) [PMID 11991638, 12226669]; SNRNP27 (CORUM) [PMID 12226669]; SNRNP40 (CORUM) [PMID 11991638, 12226669]; SNRNP70 (CORUM) [PMID 12226669]; SNRPA (CORUM) [PMID 12226669]; SNRPA1 (CORUM) [PMID 11991638, 12226669]; SNRPB (CORUM) [PMID 11991638, 12226669]; SNRPB2 (CORUM) [PMID 11991638, 12226669]; SNRPC (CORUM) [PMID 12226669]; SNRPD1 (CORUM) [PMID 11991638, 12226669]; SNRPD2 (CORUM) [PMID 11991638, 12226669]; SNRPD3 (CORUM) [PMID 11991638, 12226669]; SNRPE (CORUM) [PMID 11991638, 12226669]; SNRPF (CORUM) [PMID 11991638, 12226669]; SNRPG (CORUM) [PMID 11991638, 12226669]; SNU13 (CORUM) [PMID 12226669]; SNW1 (CORUM) [PMID 11991638, 12226669]; SPEN (CORUM) [PMID 12226669].
PPIL3 is in a complex with SRRM1 (CORUM) [PMID 11991638, 12226669]; SRRM2 (CORUM) [PMID 11991638, 12226669]; SRRT (CORUM) [PMID 12226669]; SRSF1 (CORUM) [PMID 11991638, 12226669]; SRSF11 (CORUM) [PMID 12226669]; SRSF2 (CORUM) [PMID 12226669]; SRSF3 (CORUM) [PMID 12226669]; SRSF4 (CORUM) [PMID 12226669]; SRSF5 (CORUM) [PMID 12226669]; SRSF6 (CORUM) [PMID 12226669]; SRSF7 (CORUM) [PMID 12226669]; SRSF9 (CORUM) [PMID 12226669]; SYF2 (CORUM) [PMID 11991638, 12226669]; SYNCRIP (CORUM) [PMID 11991638]; TCERG1 (CORUM) [PMID 12226669]; TFIP11 (CORUM) [PMID 11991638, 12226669]; THOC1 (CORUM) [PMID 12226669]; THOC2 (CORUM) [PMID 12226669]; THOC3 (CORUM) [PMID 12226669]; THOC5 (CORUM) [PMID 12226669]; THOC6 (CORUM) [PMID 12226669]; THOC7 (CORUM) [PMID 12226669]; TRA2B (CORUM) [PMID 12226669]; TRIR (CORUM) [PMID 12226669]; TXNL4A (CORUM) [PMID 12226669].
PPIL3 is in a complex with U2AF1 (CORUM) [PMID 11991638, 12226669]; U2AF2 (CORUM) [PMID 12226669]; U2SURP (CORUM) [PMID 12226669]; USP39 (CORUM) [PMID 12226669]; VIRMA (CORUM) [PMID 12226669]; WBP11 (CORUM) [PMID 12226669]; WDR83 (CORUM) [PMID 11991638]; WTAP (CORUM) [PMID 12226669]; XAB2 (CORUM) [PMID 11991638, 12226669]; ZCCHC8 (CORUM) [PMID 11991638]; ZNF207 (CORUM) [PMID 12226669].